microRNA set: positive regulation of TOR signaling (GO:0032008)
Species: Homo sapiens
Database: miEAA, GO Annotations mature

microRNAs (1):
- hsa-miR-199a-5p
